# cellular response to retinoic acid

Organism: Gallus gallus
Source: Gene Ontology annotations
Aspect: biological process
Evidence codes: IBA biological aspect of ancestor; IEA electronic annotation; IEP expression pattern; ISS sequence or structural similarity

Any process that results in a change in state or activity of a cell (in terms of movement, secretion, enzyme production, gene expression, etc.) as a result of a retinoic acid stimulus.

Genes annotated directly (5):
- SOX9 (SRY-box 9): involved in, IEP PMID:20056916; IEA
- BRINP3 (BMP/retinoic acid inducible neural specific 3): involved in, IBA; IEA
- TESC (tescalcin): involved in, ISS
- BRINP1 (BMP/retinoic acid inducible neural specific 1): involved in, IBA; IEA
- BRINP2 (BMP/retinoic acid inducible neural specific 2): involved in, IBA; IEA

Genes annotated directly: involved in, IEA (16):
- STRA8 (stimulated by retinoic acid 8)
- WNT7B (Wnt family member 7B)
- ABL2 (ABL proto-oncogene 2, non-receptor tyrosine kinase)
- RARA (retinoic acid receptor alpha)
- RET (ret proto-oncogene)
- ABCA1 (ATP binding cassette subfamily A member 1)
- PTK7 (protein tyrosine kinase 7 (inactive))
- AQP1 (aquaporin 1)
- ALDH1A2 (aldehyde dehydrogenase 1 family member A2)
- HTRA2 (HtrA serine peptidase 2)
- ATM (ATM serine/threonine kinase)
- EPHA3 (EPH receptor A3)
- TWF2 (twinfilin actin binding protein 2)
- OSR1 (odd-skipped related transciption factor 1)
- SNW1 (SNW domain containing 1)
- PTK2B (protein tyrosine kinase 2 beta)

Identifier: GO:0071300
Synonyms: cellular response to vitamin A acid
Parent terms: is a response to retinoic acid; is a cellular response to lipid; is a cellular response to oxygen-containing compound
